Organism: Homo sapiens
Source: Enrichr library Enrichr Users Contributed Lists 2020
Set type: gene lists contributed by users
Resource: https://maayanlab.cloud/Enrichr

Genes (1706):
RCN3, ORAI2, SRR, STON2, TMEM177, ALDH3B1, CYB561, TMEM129, STEAP3, FBLN1, GNAZ, RPLP0P6, NYNRIN, TULP4, REXO1, LZTS2, DCHS1, RPLP0, PARP1, B3GALT5, IQSEC1, OGDHL, EMC10, GTF3C2, KCNK3,
CHGA, JPH3, WNK2, LRRC61, FLRT1, ZNF618, BSN, KLC4, SUFU, KDM4B, MELTF, UPF1, ABCC10, TMEM94, NUCB1, ZNF142, C2CD4C, PCDHGC4, THEMIS2, KCNAB2, GPER1, MED25, RTL8B, STMN3, ZBTB46,
HDAC11, EVC, MOCS1, PRPF31, ADCK2, TUBB3, D2HGDH, MECOM, CELSR2, MGST3, DGCR2, FKBP1C, NEGR1, MDH2, GCDH, FRMD4B, CNFN, FMNL3, GNA11, TEAD3, MEIS3P2, NIPAL3, POM121B, BCAM, TNIP1,
ARF3, ADCY7, S1PR2, FBXL16, CNTFR, SNX22, MMEL1, TRUB2, FEV, CCDC188, SYK, CTXN1, SMIM12, ADORA2A, SMARCA4, ATP6V0E2, ZSCAN22, PDZRN3, QDPR, THAP4, HIF3A, RAB3A, MRC2, NEURL1B, REPIN1,
SCAMP5, ST8SIA2, SCARB1, DCTN1, BTBD2, DAB2IP, SNX29P2, FRY, TMEM108, MGAT5, SMO, MAPK3, SLC7A1, PGPEP1, TUBA1A, KIAA0930, PTCD1, SHMT2, PCDHB8, RPP25, SLC29A1, PSD, RALGDS, INTS9, ALDH2,
REC8, RPL31, CENPB, MIF, PEX5, TALDO1, RPS9, PTPRJ, SLC29A2, KANSL3, GALNT13, TSKU, ADGRL1, DPYSL4, PPP1R3B, PIGZ, CACNG7, ARAP1, RPS6KA2, CD24, TKFC, MRPL53, TRAPPC9, KCTD21, ARHGEF2,
C1QL1, PLEKHB1, IGFBPL1, LARP1, PIGQ, SPTB, GREB1, SRGAP1, LZTS1, TENM4, LRP8, ACVRL1, AP1B1, LRP4, AMIGO3, ADD1, PBX1, ZDHHC14, H6PD, IL17RC, ROMO1, NUDT3, DDIT4, RBM14, PCDH20,
SCUBE1, UNC13D, KCNJ18, SREBF1, THY1, CPXM1, ATP2A3, FXYD6, CKMT1B, BMP8B, REEP6, FREM2, PHYHIP, FBXO27, RNF187, CDH24, NLGN3, MZT2A, HRK, SLC6A9, PHOX2A, POM121, RBM14-RBM4, ACSF2, LRP10,
CABLES2, MPST, YPEL1, KYAT1, SLC25A45, NRM, TLE2, CAMK1D, ZFP64, DHCR7, NHSL3, SOX12, SEMA5B, DVL3, CDHR3, SYNGR1, APBA2, CDK20, FAAP20, CREB1, VWA1, TANGO2, LRFN3, EBF4, VPS18,
PTGES2, CCNQ, ZNF8, SDC2, PARD6G, NELFB, BMPR1B, RETREG2, RASSF2, CADM2, JSRP1, TNS3, TWIST1, PFKFB4, ZBTB12, AXIN2, NPRL2, SLC9A1, FZD2, GDI1, SLC19A1, POLR1A, GPR161, PNMT, ROR2,
ARL2, SCD, TMEM255B, SLC23A2, NARF, B4GALNT4, HRAS, IP6K1, RCAN3, BEX3, SLC25A1, CACNA2D2, SAMD10, GM2A, BCKDK, MYRF, TBC1D25, ESRRA, SLC27A5, FOXK1, EPHX2, C7, RNF157, KCP, PI4KA,
TNNT1, NT5C1A, PDZD4, NOTCH2, SLC35B2, KMT5C, TBC1D13, NYAP1, RAB3D, RNASET2, LAMTOR4, NATD1, SPHK2, THAP11, E2F2, MOGS, MKNK2, RPL23, RERE, KIAA1614, JAKMIP1, COLEC11, G6PC3, CALY, B3GAT2,
LETM1, EPN3, NAGA, MFGE8, QPCTL, SLC37A4, PRRT3, SEMA3G, METRN, AGO1, SMIM10, HS6ST1, TBC1D14, PPARGC1B, DIRAS1, CAMK4, CMIP, TCP11L1, TBL1X, ESPL1, KCNJ8, PALD1, MAPK7, AMOT, ALDH1A3,
TBC1D8, XYLT1, CASTOR2, CLPB, PPM1L, GRHPR, ATP9A, INSM2, ARSA, FOXP4, GYS1, RUNDC3A, GMCL2, TSPAN14, AKR1B1, EPAS1, SFXN1, PLEKHG3, CEP131, TPI1, CACFD1, CLSTN3, TBC1D24, ADGRA2, DNAJC5,
TOX2, IGSF8, TMEM143, MMP15, GPR146, MRPL14, CAND2, PRIMA1, FAM162A, ATP6V0A1, HYAL1, SLC27A4, SHPK, ADAMTS19, WBP1, FOXO4, GPC4, GTF2IRD2, SLC35D3, DPM3, RND2, JMJD8, FAIM2, HDHD3, ASB13,
FASN, PDE2A, SNN, BTBD9, RAD54L2, ECE2, RBMS2, CACNG4, AHCY, ADGRE5, FBXL15, NFS1, SRM, PLBD2, CHRM3, FBL, RPL28, VKORC1, VAMP5, JRK, CARM1, TSPO, ACADS, RNF31, PWWP2B,
PDGFD, AHNAK2, NDUFS8, LY6E, TMEM63B, DNPH1, IGFLR1, USP35, EPOP, MYO7A, ADGRG2, PCSK1N, ZNF775, PELI3, SPSB4, SLC29A4, CIB2, CASKIN2, GNG8, CDK5, SEMA4G, GLYCTK, TRIL, SMARCD1, EML2,
DUSP7, DAND5, SH2B2, PLEC, ULK1, MAP3K5, PLPPR3, PGM1, BCKDHA, SOCS7, DOK4, GAREM2, CNTNAP3, FAM171A2, ASIC4, ADCY3, COL1A1, QPRT, XPO6, LAMTOR5, ORAI1, MAPK8IP2, MACROD1, AKAP1, PDXP,
DYRK1B, PTPRU, CALCOCO1, GP1BB, AMPD2, SLC18A3, DEXI, PGP, ITPK1, DCN, LAMP5, MIEF2, PLCXD1, NICN1, LMTK1, TLX1, SPRYD4, NEK6, SLC12A9, CPLX1, RBFOX2, SLC35A4, FAM50B, SELENOO, ABAT,
VAT1, OBSL1, GPD1L, PTP4A3, LRRC75A, PRMT1, SNX33, NCKAP5L, MID1IP1, SLC60A2, ATRNL1, NOS3, CENPX, ELOB, RPS12, ANKRD13B, NCALD, TTYH2, RAC3, ZHX3, MANSC1, PLEKHJ1, FBXL18, KLHL24, ANAPC11,
TBC1D2B, CDKN1C, EPOR, WIZ, ATG9A, NGFR, CHST7, TPPP3, CPT2, CAPN5, NBEAL2, RPS21, GEMIN4, NUP210, CASKIN1, RPL34, CSNK1G2, KIAA1549L, DBNDD1, PPP1R16B, CLCN4, FSCN1, ITGA9, TMEM63C, RHBDL3,
RHOG, BEND3, SEMA6D, ALDH18A1, CERCAM, POM121C, INSR, IGSF3, MGAT4A, ZNF462, CEND1, GTF2IRD2B, GCAT, MOB3A, PDGFRB, PLEKHG5, PHPT1, PPARA, TYSND1, CTSF, ETNK2, DPYSL3, LRRN1, CRABP2, RACK1,
KCNG1, BDH1, DNM1, MREG, SNRPD2, ALKBH5, PHKA1, RNF145, FIGNL2, IGFBP5, ABHD8, CCDC102A, MARF1, GRID2IP, MDFI, MXD3, PPIP5K1, TRIM26, TSPOAP1, STARD10, ABCA2, CHST12, COLGALT1, FRMD8P1, PCK2,
SLC2A6, RIMS3, FNDC11, MFAP4, SDC1, MCF2L, SFXN2, HOGA1, RAB40A, XKR5, LINGO2, FRAS1, IGSF9, POMK, FGFRL1, EPM2A, NDUFAF8, RABAC1, PAQR8, SRCAP, RPL13, NCOR2, LRFN1, INTS1, IFI27,
BANF1, CYGB, ANO8, RTN2, NR2F1, KCNQ1, ST6GALNAC4, FNDC4, LRFN2, RIMKLA, PEAR1, TMEM38A, NEDD9, FBN1, MAP3K9, HOOK1, PPM1M, NAGK, TMEFF1, FXYD6P3, ZBTB47, ATP7B, NUTF2, PGAP2, FBXO21,
TTLL1, TSPAN18, GRINA, FN1, ADAM11, NOS1AP, ELN, MFSD12, ZNF395, MGAT3, AGRN, UBALD2, NOD1, ACOT7, MLXIP, ABHD14A, PARD6A, ITPR3, NAA38, ABCB9, GDPGP1, PRKCZ, LAMP1, MGMT, PFKL,
ANKRD11, PSAP, GUCD1, UBE2M, LRRK1, PCLO, CLEC11A, FKBP8, S100A6, ADA, PTPRF, KISS1R, BDNF, HSPG2, EFHD2, PHOX2B, C1QTNF5, EPB41L1, MAPT, MYO15B, ATF6B, IGFBP4, FGFR4, NDUFAF3, ITPRIPL1,
HK2, SLC2A8, HDAC5, TGFB3, MCUB, CORO7, TBL1XR1, KDM8, PACS2, CCNF, SEMA4B, MSANTD3-TMEFF1, CDK18, THEM6, IGF2, PLTP, PPP1R26, ASIC1, PRKAR1B, P2RY6, MEGF6, LOXL3, SLC39A11, SLC2A1, MINDY1,
CLUH, ADAMTSL2, ZNF551, GXYLT2, CLPTM1, ITIH5, ABCC1, RAB43, RNF24, ZBTB45, PLA2G15, HSPE1, LRRC3, EFNB3, RBPMS2, ZMIZ1, SERF2, CDIPT, HIPK2, EPHB2, CYP1B1, ALDH4A1, SOBP, CASP2, BCL7A,
RPL29, ADGRE2, OBSCN, COX8A, ABCC9, NCAN, ZC3HAV1L, ANKDD1A, UNC5B, SUSD2, RFX1, EEF2, CHRNB2, MYL6B, HSPB1, RTL1, PLPP3, ADCY1, BRI3, GDF11, AKAP13, AKR7A3, FAXDC2, RASA4B, PINK1,
MYCL, KIF26B, PPIF, DMD, HELZ2, LITAF, COX4I1, HOMER2, SLC27A1, PLEKHH3, PRRC2A, PALM3, LAMA5, ALDOC, C1QTNF6, CD276, RPS10, BPHL, PYCR3, UCK2, UBE2L6, PDZD7, KCND1, DUSP15, PCDHAC2,
ADCYAP1R1, POLR2J3, ENDOG, STC2, GPR176, MLLT3, CNNM1, BEGAIN, LMNB2, SARDH, TREX1, MYCN, LRRC32, PXDN, SCHIP1, S100A4, BOC, TUBB2B, TMEM86A, DACT3, ERFE, RPUSD1, TUB, NAA40, SMOX,
CD82, PGD, RAB40AL, MED15, CTF1, RPS23, WFS1, TMEM8B, NACAD, KLF15, EVL, FADS2, ZDHHC24, ATP13A2, PRR36, AP2A1, IGFBP2, PPDPF, TNFRSF25, PNMA8B, PALM, ADAMTSL4, TBC1D16, HDAC4, BLOC1S1,
IFITM2, CHST14, AS3MT, RPL39, PODXL2, LPAR3, FN3K, SMIM10L2A, MAP1LC3A, RBP1, HIC2, ADCY6, BRD3, MAML3, SRC, ARRB2, SNRPA, RPL18A, SLC46A1, TTYH3, KDM4A, HIP1, CHGB, IRF2BP1, LGALS3BP,
TCHP, TRRAP, STK32C, SHOX2, ATP6V1G2, LDOC1, TMEM109, PCNX3, NPTXR, MBD3, SNTA1, RPS5, COMTD1, SCFD2, NECTIN1, TRABD, ATP6V1F, TNFSF12, GNG2, PCDHGB7, GAPDH, XPNPEP2, COL8A2, ACVR1B, IFITM3,
TMEM141, LRRC37A2, MEIS3, LLGL2, RPS14, YPEL2, SAPCD2, SDC3, BMI1, BMF, PROX1, BLCAP, BOP1, TRIM32, WDR81, DDC, SIPA1L3, CACNB3, SEMA6C, SDK1, RUBCN, CXCR4, SMDT1, KREMEN1, SKI,
NXN, EXOSC4, PTGER1, INTS5, SLC35E4, PAFAH1B3, CPNE2, PTOV1, SLC43A2, MMP2, FOXP1, GALNT18, ATP2B4, SLC35E2A, CTU1, SNRPB, IGDCC3, CCDC88C, CAMKK2, OTX1, APBA1, FBXO2, EHD1, FGD4, LRRC4B,
MNT, COQ8A, PPARGC1A, ANXA6, ACE, TIMP3, CTNNBIP1, ANKRD37, SLC16A2, SKIDA1, MAGI1, ADAMTS14, SBK1, ATP8B3, PDK2, PTDSS2, FBXL19, CDC42EP4, SNTB2, ZBTB3, RNF112, TSPAN4, RIPOR3, PTRH1, FREM1,
L1CAM, SLC44A3, ANKRD29, MRAP2, EHD3, GNAI2, DDB1, EFNA2, GSTM3, GFRA3, APLN, GALNT10, PDXK, COL6A1, WDR6, PROB1, TMCC3, DOC2B, TUBA1B, GLCCI1, DLK1, BIN1, ACY1, TRIM59, CYB5R3,
TPST2, TUBB, PPARD, MAST1, SYT7, MT1X, ABCG1, CORO1A, SLC35E2B, GRAMD4, ADAMTS9, GSN, RFLNA, NBDY, MROH1, ASCL1, BRAT1, PARD3B, GRIN2D, NFE2L1, KIAA2013, PGF, ASF1B, GNL3L, PHC2,
B4GAT1, DCXR, NOTCH1, IL17RD, IFI27L1, MTCL2, TRERF1, KIF3C, SLC16A1, RABEPK, SHROOM3, DHX8, CBLN2, DUSP18, GJC2, LIPE, CACNA1B, DDTL, SH3GLB2, TFR2, BCR, RXRA, ADGRB2, DRGX, ZNF341,
NR2F6, LRP5, PRCD, COMMD3-BMI1, ITM2C, RBM38, SNRNP200, TGIF2, RPL37, FGF1, MMP28, COX7C, BID, RAB40C, FAM53B, TRAPPC1, ZFHX3, SMIM10L2B, FRAT2, PLCH2, ASB9, TSEN54, MAD1L1, SYNGR3, IFI27L2,
PIP5K1C, C1QL4, TBL1Y, RARG, RTN4R, CYB5D2, FASTKD4, SLC6A2, FAM171A1, SAP130, KLHL36, ZCCHC24, INSRR, RAB11FIP5, NLGN2, TST, ARHGAP22, CNTN1, BAP1, WDR86, DAAM2, ATP6V0C, ZNF362, CD248, FSTL1,
CKMT1A, ATP1A3, MZT2B, IFITM10, ATP2B3, GGN, MPRIP, CKB, NOTCH3, TRAP1, FLNC, PLEKHA6, MED16, TMEM131L, SEMA4F, GPR155, CHCHD5, RADIL, GALNT6, MXI1, LRRC37A, TMED1, RASL10B, AHCYL1, CTBP1,
PIK3R2, TMEM53, CARHSP1, TBL2, TMEM201, ADAM15, CEP250, GNAO1, PLSCR3, CASZ1, TELO2, SHKBP1, CCDC80, TMEM119, SETD1A, RAI1, GPR157, TOM1L2, DHRSX, VSIG10, RIOX1, NPTX2, NANOS1, ERC1, PEBP1,
IGF1R, PTPRS, PCBD1, CD38, DUSP9, ARRDC1, DCAF7, ISOC2, AFAP1, KIAA0319L, SEMA3F, DPP3, FOXRED2, MPV17L, RPL30, TMEM120B, AK4P3, ARHGEF10L, CYB561A3, ZNF423, ATP6V1C2, BORCS8, FBXL14, ZNF444, ZMIZ2,
TTLL12, BEX1, VMAC, CNOT1, CBLN4, CHCHD10, LHPP, EMILIN3, RAB11B, CAPNS1, DNASE1L1, SLC39A4, RET, SELENOW, CCDC167, SLC61A1, VANGL2, CFL1, STIM1, ZNF704, DPYSL5, ZNF780A, CAMKV, DDOST, PLD5,
COMT, FBLN2, DMTN, OAF, PLCB3, SPACDR, ROBO1, FARP2, RNF122, DDT, ALK, TYRO3, DIAPH1, ACTG1, TRIOBP, AQP1, STARD3, SCAF1, MYORG, PLPPR2, GATD1, TECR, GAMT, TCF7L1, GNB1L,
PEX6, MAVS, MEGF8, PODXL, TNFSF12-TNFSF13, RAB40B, MPND, OCA2, CAPN1, VLDLR, ZFHX2, CSK, SCRN2, PAQR7, PLCD4, CERS1, PPFIA4, SLC6A8, RPS11, CBX2, PDGFRA, WNT6, PDK1, ZBTB42, VSTM2L,
EXOC7, HYPK, TSTD1, SYNGR2, UBE2G1, ABHD14B, PIK3R3, TSHZ3, ADAMTS3, LRRC20, CMTM4, DUS1L, SRPX, CCDC85C, ATP10D, LRRC8A, GALK1, SERPINF1, RHPN2, PACSIN3, LDB1, PRDX2, ANKRD65, RETREG3, ST3GAL2,
CBFA2T2, CAMSAP3, MFRP, INPP4A, SELENON, KATNB1, TACC2, VSTM4, ANXA11, SYT2, RPS28, NCDN, RASGRP1, SPTBN2, IGLON5, ATP6V0E1, TEAD2, EGFL7, LMO1, RDH13, GAS6, PLXND1, COX4I2, ATP8B2, GUK1,
IRGQ, CPTP, PML, CCDC120, COL6A2, CAMKK1, ZNF469, HAND1, SH3PXD2B, CLN6, SLC2A12, TRPC1, HES6, SV2A, EPN2, ADAMTS7, RNF126, HILPDA, ASPNAT, FBRSL1, MMP11, FOXO3, PC, PCDHGA7, FAHD2B,
KLF16, TRAPPC6A, FBXW8, CASTOR3P, LRP1, LAPTM4B, SLC2A4, SLC6A6, F10, RPS29, PHGDH, ROBO2, RNF144A, CELF5, LHX9, FAM124A, LLGL1, ACACA, NEURL1, RPLP2, KLHL26, VEGFA, ARHGEF17, APC2, NME1-NME2,
FBLN7, FZR1, MAZ, NUDCD3, GFOD2, SERPING1, TMEM52, LRRC2, TSPAN7, TMEM266, SBF1, AIF1L, SETD1B, ANPEP, NDST1, AP2S1, BST2, TMEM185A, ZDHHC8, PLXNB3, MRPL36, ANO7, PEX16, CNNM3, SLC8A2,
EXOSC5, FAM89B, ABCD1, TMEM164, ALDH16A1, ZNF668, NKAIN1, RPS6KL1, QSOX1, UBE2O, TRPS1, ANKS6, SFRP1, ETFB, HYAL2, ISL1, MAP1A, SP5, SNURF, RGS12, LIMK1, WDTC1, XPNPEP1, POLR2J2, GRN,
ATG2A, MFAP2, RGS4, KCNN1, REEP4, SNX30, KIAA1549, AKT1, MAP3K11, PDLIM2, SYNE3, AKR7A2, EIF3F, RASA4, CNTNAP3B, PREX1, CCNA1, SNPH, DACH1, MYT1L, P3H4, GAA, EPN1, TMEM121, SLIT3,
RCOR2, TSEN34, TAGLN3, MXD4, FMC1, TTC7A, CILP, NDRG4, CALM3, KCNJ12, SLC25A23, NT5E, RNFT2, DLL3, FAHD2A, B4GALT5, SNAI1, TBC1D2, AMPD3, ARHGAP28, UCP2, EPHB4, MAST3, EBPL, SPATA21,
NRP2, FCGRT, VASH1, CIC, MTFP1, TMEM115, SARM1, PIANP, AFMID, ACOT11, SLC25A10, MACF1, CDCA7L, KCNQ2, LHFPL4, STXBP1, NFIC, MYT1, TOR2A, EMP2, POLRMT, HOMEZ, CLSTN1, LTBP1, MYO1D,
SLC25A29, TAF10, CRMP1, POFUT4, GPI, JUP, COQ10A, PPP4C, AIFM3, METTL26, DAG1, CGREF1, GNG7, BCORL1, ZFP41, ADAMTS4, TBCB, B4GALT2, AKNA, LBH, SUN2, RAPGEF1, JPH4, NIPSNAP1, LAMA1,
ACTN4, MEIS3P1, KCNAB1, TIAM1, F2R, RCC2, ZCCHC14, CHRNA3, BCL9, CARD19, KDELR1, GPR153, EPHB3, TENM3, NME2P1, LRRC37A3, MYCLP1, FKBP1A, AHDC1, F12, GRK6, CD81, MSI1, FAM78A, RPS19,
ELAVL3, CCT7, RAVER1, GPSM1, IPO4, HS3ST2, ITGA3, TMUB1, MT2A, MARCKSL1, HSPA1B, ALDH7A1, RHPN2P1, IDH2, TMT1A, BEX2, ZNF780B, GMCL1, STMN2, ADAT3, SCAP, BMP8A, ZNF574, MOB3C, PPP1R13L,
LYPLA2, FAM163A, NRG3, TMEM130, SORL1, NFIX, NID2, TP53, ARRB1, NRTN, CNTNAP3C, ARHGEF4, BCL11A, SLC8A3, SEMA4D, RTL6, LRRC37B, TUBA1C, MTHFR, PCDHB13, OPRD1, NDUFB10, TCP11L2, NTN3, SUOX,
IL20RA, RNF207, STK25, FAM222B, OGDH, UQCR11, GRAMD1A, ZBTB7C, PTPN18, YPEL3, GRID1, ZSWIM3, POLR2J, CRAT, ECE1, FLYWCH1, HID1, RTL8C, NME2, RTL8A, DYNLRB1, RGS16, KBTBD11, SNX29, TESC,
ZSWIM4, CISH, SLC33A2, EMILIN1, ESPNL, NAT14, DCX, DIO3, PIK3CD, GTPBP3, SHF, TPCN1, POLR3H, EEF1A2, MEGF10, KCNK6, FRMD8, UBA52, SPATA24, LRP3, TFAP2B, SRRM3, ALDH6A1, HCN2, PYCR1,
ACVR2B, SLC38A12, TRAPPC5, INHBA, CYBA, RASSF7, ANGEL1, CDK5R2, P2RX7, DPP6, ROGDI, NACC1, TBCD, TSPAN9, NPRL3, THRA, FRZB, CHRNB4, MYADM, FMC1-LUC7L2, THTPA, NID1, TFAP4, PKN1, TMUB2,
NENF, PRRC2B, GATAD2A, PBXIP1, DKK3, POPDC2, OPRL1, CNIH2, TMEM132A, RPL14, CASTOR1, MOB2, AK4, CYB561D2, CDON, AGPAT3, TBC1D10B, CABIN1, PIK3C2B, MTA1, ABCA3, ADGRB1, TSPAN15, PTK7, NONO,
JOSD2, TSPAN11, B3GNT4, GPR162, SLC25A11, CD99L2, MCRIP2, ABHD17A, ANKRD39, C1QTNF1, KLHL18, DISP2, SLC12A7, GNA12, FAM20B, LRRC24, ECHDC3, EEF2K, DPYSL2, AKR7L, SPOCK3, GPC3, SYNE2, NEUROG2, ASXL3,
LTBP2, ELMO1, HMCES, DGAT1, PGAM2, CUTA, PLOD1, ADCY9, PRPF8, CLSTN2, KDM2B, TRIM14, NT5DC2, HSPA2, KCTD17, RIMS4, SEZ6L2, ANKRD9, OAZ2, NME3, LINGO4, NFATC4, AGO2, DDA1, ERGIC1,
RNPEPL1, XYLT2, LFNG, ARK2C, PAFAH1B2, PRDX5

Gene set: upregulated genes by activation of CNS promoter
